# neurodevelopmental disorder with speech delay and behavioral abnormalities

Organism: Xenopus laevis
Source: Alliance of Genome Resources disease annotations
Evidence codes: IEA electronic annotation

An autosomal dominant intellectual developmental disorder characterized by delayed motor, speech, and/or cognitive development beginning in infancy or early childhood and behavioral abnormalities that has material basis in heterozygous mutation in the UBR5 gene on chromosome 8q22.

Associated genes (2):
- ubr5.S (ubiquitin protein ligase E3 component n-recognin 5 S homeolog): implicated via orthology, IEA based on UBR5 (Hsa)
- ubr5.L (ubiquitin protein ligase E3 component n-recognin 5 L homeolog): implicated via orthology, IEA based on UBR5 (Hsa)

Identifier: DOID:0070710
Synonyms: NEDSBH
Parent terms: is a autosomal dominant intellectual developmental disorder
